musculoskeletal system cancer
Homo sapiens, DISEASES (Jensen lab), knowledge channel; confidence from 1 to 5

An organ system cancer located in the muscular and skeletal organs and characterized by uncontrolled cellular proliferation of the musculoskeletal organs.

Identifier: DOID:0060100
Synonyms: skeletal system cancer
Parent terms: is a organ system cancer; is a musculoskeletal system disease
Child terms with annotated genes: connective tissue cancer (22)

Genes annotated directly: confidence 5, MedlinePlus (11):
ABCB7 COL1A1 ERG ETV1 ETV4 EWSR1 FEV FLI1 FUS PDGFB TBXT

Further genes annotated to more specific terms (11):
AADAC, ALK, BARD1, ERBB2, KIF1B, LMO1, MYCN, PHOX2B, RB1, TSC1, TSC2
